Organism: Nakaseomyces glabratus CBS 138
Source: Gene Ontology annotations
Aspect: biological process
Evidence codes: IEA electronic annotation

Genes annotated directly: acts upstream of or within, IEA (8):
ATG17, CAGL0A04675g, CAGL0B02101g, CAGL0D05852g, CAGL0I03652g, CAGL0I05808g, CAGL0J03542g, CAGL0J07304g

Further genes annotated to more specific terms (5):
CAGL0J01001g CAGL0D05148g CAGL0M02343g ATG1 ATG11

GO term: macroautophagy
The autophagic process that proceeds via the formation of an autophagosome.
Identifier: GO:0016236
Parent terms: is a autophagy
Child terms with annotated genes: mitophagy (4); reticulophagy (2); autophagosome organization (1)
